Organism: Homo sapiens
Source: Harmonizome dataset CTD Gene-Chemical Interactions
Set type: chemical
Association: gene-chemical associations by manual literature curation
Measurement: association by literature curation

Genes (12):
- CASP3 (caspase 3)
- CD40 (CD40 molecule)
- CD80 (CD80 molecule)
- CD86 (CD86 molecule)
- CSF2 (colony stimulating factor 2)
- FAS (Fas cell surface death receptor)
- ICAM1 (intercellular adhesion molecule 1)
- IL1A (interleukin 1 alpha)
- IL2RA (interleukin 2 receptor subunit alpha)
- LY75 (lymphocyte antigen 75)
- NR1I2 (nuclear receptor subfamily 1 group I member 2)
- TNF (tumor necrosis factor)

Set: Clobetasol
16beta-Methylpregna-1,4-diene-3,20-dione bearing hydroxy groups at the 11beta and 17alpha positions, fluorine at position 9, and a chlorine substituent at position 21. It is used as its 17alpha-propionate ester to treat various skin disorders, including exzema and psoriasis. (Chemical Entities of Biological Interest Ontology, CHEBI_205919)
Link: http://ctdbase.org/detail.go?type=chem&acc=D002990
